Organism: Caenorhabditis elegans
Source: WormEnrichr library Phenotypes WormBase 2018
Set type: genes associated with a phenotype

Genes (38):
vha-4, rbm-28, F59G1.13, lin-14, alg-1, egl-18, dre-1, hmgr-1, T07D3.10, prp-40, cut-6, pash-1, alg-2, ali-1, T25C12.11, F59G1.12, lin-29, vha-1, ain-1, dcr-1, rax-2, cuti-1, cut-1, cgh-1, F59G1.10,
F59G1.4, lin-4, trpp-3, lin-43, puf-9, let-7, pry-1, vha-5, cut-5, T25C12.12, cut-3, C05G5.7, T07D3.11

Gene list: alae absent WBPhenotype:0001228
